regulation of endosome size
Gallus gallus, Gene Ontology annotations

Any process that modulates the volume of an endosome, a membrane-bounded organelle that carries materials newly ingested by endocytosis.

Identifier: GO:0051036
Parent terms: is a regulation of vesicle size
Aspect: biological process
Evidence codes: IEA electronic annotation

Genes annotated directly (1):
- ALS2 (alsin Rho guanine nucleotide exchange factor ALS2): involved in, IEA
